RPS27A
Homo sapiens, miEAA, NPInter mature

microRNAs (94):
hsa-miR-21-3p hsa-miR-140-3p hsa-miR-1972 hsa-miR-302d-3p hsa-miR-1286 hsa-miR-27b-3p hsa-miR-548k hsa-miR-370-3p hsa-miR-520h hsa-miR-3154 hsa-miR-578 hsa-miR-30b-3p hsa-miR-181a-3p hsa-miR-516a-3p hsa-miR-4262 hsa-miR-302b-3p hsa-miR-30e-3p hsa-miR-2052 hsa-miR-2117 hsa-miR-302a-3p hsa-miR-22-3p hsa-miR-181b-5p hsa-miR-1227-3p hsa-miR-3192-5p hsa-miR-17-3p
hsa-miR-1237-3p hsa-miR-3194-5p hsa-miR-1197 hsa-miR-141-3p hsa-miR-1268a hsa-miR-654-3p hsa-miR-181d-5p hsa-miR-302c-3p hsa-miR-520a-3p hsa-miR-520g-3p hsa-miR-581 hsa-miR-499a-3p hsa-miR-3199 hsa-miR-3184-3p hsa-miR-379-3p hsa-miR-2115-3p hsa-miR-520f-3p hsa-miR-4267 hsa-miR-27a-3p hsa-miR-411-3p hsa-miR-2277-3p hsa-miR-154-3p hsa-miR-2113 hsa-miR-29a-5p hsa-miR-199a-3p
hsa-miR-30a-3p hsa-miR-3145-3p hsa-miR-483-3p hsa-miR-377-3p hsa-miR-302e hsa-miR-30d-3p hsa-miR-1224-3p hsa-miR-3189-3p hsa-miR-29c-3p hsa-miR-103a-2-5p hsa-miR-185-3p hsa-miR-224-3p hsa-miR-374a-3p hsa-miR-516b-3p hsa-miR-106a-3p hsa-miR-494-3p hsa-miR-199b-3p hsa-miR-590-3p hsa-miR-151a-3p hsa-miR-130b-3p hsa-miR-575 hsa-miR-1202 hsa-miR-181b-3p hsa-miR-374b-3p hsa-miR-197-3p
hsa-miR-136-3p hsa-miR-3140-3p hsa-miR-449b-3p hsa-miR-29a-3p hsa-miR-122-3p hsa-miR-205-3p hsa-miR-369-3p hsa-miR-3065-3p hsa-miR-3122 hsa-miR-636 hsa-miR-3164 hsa-miR-29b-2-5p hsa-miR-342-3p hsa-miR-635 hsa-miR-539-3p hsa-miR-1248 hsa-miR-181c-3p hsa-miR-23b-3p hsa-miR-218-1-3p
